ZNF566 (zinc finger protein 566)
Homo sapiens, ChEA3 tissue library, muscle

Content: genes co-expressed with the factor in samples of this tissue

Co-expressed genes (300):
AP4S1, SYCP3, CEP83, CATIP, ARHGAP11B, METTL15, LRRC36, CTD-2245F17.3, RFESD, KLHL35, ZSCAN5A, TRIM13, BPIFB1, ZIC4, GYPB, RBM14-RBM4, AC083899.1, P2RY12, LRRC37A9P, SFTPA1, GFRAL, LRRC37A3, ABCB5, RP11-567M21.3, AC003002.4,
RP11-744K17.8, TTC33, DBP, TRIM73, KCNJ1, AD000671.6, NPM1P14, PMS2P2, EML6, SMIM21, HOXA10-HOXA9, HPGDS, AL358852.1, ZNF586, C19orf44, CCDC142, MFSD8, F9, RP1-169K13.3, SCUBE2, DUSP19, UBTFL11, AHSP, RP5-874C20.8, DNAJC17,
GSTA9P, TEFM, ARHGEF33, PMS2P7, C2CD4B, ZNF345, C16orf54, H2BP2, SDR16C5, AC008686.1, AC010522.1, CDC5L, CTD-2554C21.1, TSGA13, TTPA, CR1L, ZNF791, EXOC5P1, UBAP2, CCDC134, TMCC1P1, GYPA, RP11-701H24.9, PCMTD1P7, AC006427.2,
TRGV10, RPS3P7, RP11-347H15.2, METTL14, MARK3P3, CD80, RP11-589N15.1, SLC9B1, RYKP1, LONRF2P2, AC104389.1, P2RY13, OR7E148P, RP1-261G23.4, H1-12P, RETN, RP11-342F17.2, TUBA5P, RP5-1132H15.3, CTD-3105H18.16, RP11-511I11.1, DNAJB5P1, H2BC6, SEPTIN7P9, CTD-2213F21.1,
MSGN1, PRSS57, H4C16, LRP2BP, FRMD7, RP11-1K3.1, RP11-259P6.3, SLU7, NEK8, CTD-2349B8.1, VN2R19P, ADGRE3, HBZ, AC018755.18, RP11-318A15.7, RTL1, HEMGN, CYB5D2, ZSCAN23, ZNF540, MAGIX, ZNF487, C9, DNAI7, H2BC15,
MTCO1P11, TAT, RASGEF1B, RP11-834C11.7, FDXACB1, SNHG33, HES7, RP5-875O13.7, LNP1, ZNF2, RPS2P45, VRK3, FRMPD2B, CCNB3, CAPSL, TEX56P, AC003002.6, SCNN1G, ZNF420, CCT6B, ZBED8, C19orf81, ZNF383, SIAH3, SRGAP3,
ZNF628, XXBAC-BPG248L24.12, SLC4A1AP, ZNF546, SCGN, H4C9, ZNF766, CTD-2206N4.4, SEPTIN7P3, DRC8, SFXN5, ZCCHC8, NCF1B, ZNF197, CTD-3006G17.2, RP11-490K7.4, H2BC18, ST8SIA1, GALK2, AC007906.1, TAF8, CYP2D7, TPTE2P5, CCAR1, PTCD2,
ANKUB1, NOP58, CCDC90B, GUSBP3, UBXN2A, TRMT10A, VSIG8, FERRY3, RBMX, THAP6, C8orf44-SGK3, PSG11, AKNAD1, FUT2BP, CTC1, RP11-1305N21.3, GSTCD, ZFP30, MRPL55, CHST8, AC004980.7, TRAF6, THAP12P7, SETP5, HPCA,
ZNF638, SPATA7, RP11-475E11.9, H3C6, H2BC7, ZNF250, DNAJC24, ZNF835, CCDC28A-AS1, UST, ZNF527, ZNF264, RP11-174O3.3, SPTA1, GFAP, LPAR6, CPA5, CRPPA, RP11-54D18.2, CYP2C8, ZNF790, BLTP3A, TMEM107, ZNF44, WRAP53,
NUDT12, RP11-203I2.2, STEEP1, COX18, RP11-74C1.2, ZNF227, HELQ, C12orf57, ACTR3C, CCDC83, DLX6, H2AC12, ZC3H12D, ALG14, SMIM11B, RP11-301M17.1, PANO1, HAVCR2, ZNF235, LRRIQ3, ZNF100, ZNF253, PPP4R3B, IWS1, ZNF595,
ZC3H11B, PATL2, RP11-1023L17.1, PRPF3, ZNF570, SPAG6, ASXL2, RP1L1, CRBN, GCM1, RBKS, FLACC1, OR7E13P, LINC01347, RPL21, ZFP14, SYP, ZNF280D, ARIH2OS, CSKMT, BCLAF3, GABPB1, WHAMM, GBP1P1, PGAM1P5,
SLC25A16, S100A12, AP3B2, BOLA1, ZNF285, MPLKIP, MIGA1, SEPSECS, TMC5, DKC1, GRIN3A, MYO3B, SLC52A1, EPC1, ATRIP, EMX2, FER1L5, RANBP1, FOXD4L1, CTD-3092A11.1, EPHA10, ZSCAN31, EIF4E, GNL3, POU2F3
